Disease: Parkinsonism, Experimental
Species: Homo sapiens
Database: DisGeNET, all sources
UMLS: C0752101
Class: Experimental Model of Disease

Score 0.3 or more (28):
PARP1 ALDH1A1 ATP1A3 DCTN1 DDC DRD2 GBA1 GDNF GSR MAPT NGF PRKN PDYN PNOC POLG PRKCD PRL SLC18A2 SNCA TH PRKRA ALDH1A2 PARK7 ATP13A2 HTRA2
SLC30A10 PINK1 LRRK2
